Organism: Drosophila melanogaster
Source: FlyEnrichr library GO Biological Process GeneRIF Predicted zscore
Set type: genes predicted for the term from their co-expression with genes already linked to it

Genes (92):
5-HT2B, AP-2alpha, aPKC, Asx, bab2, bchs, boss, brp, bs, Ca-alpha1D, CadN, Cadps, Calx, CanA1, CASK, csw, ct, Dab, DCTN1-p150, dlg1, DMAP1, dnr1, DopEcR, Dscam2, EndoA,
Fife, flfl, FMRFaR, fred, ftz-f1, Fur1, futsch, Galphao, Gfrl, GluClalpha, hiw, hppy, Hs3st-A, Ilp1, Ir84a, Khc-73, lap, Lar, LIMK1, Lrrk, Mhcl, mon2, na, NaCP60E, Nlg2,
Nmdar1, nompC, oc, oxt, pan, pasha, Pi4KIIIalpha, Piezo, Pvf3, pyd, qvr, Rbp, rg, rk, RyR, sca, sdt, sgg, Sh, shakB, Shal, shot, side, siz, sky,
sli, slo, Spt5, Srrm1, su(Hw), syd, Syn, Syt1, Syx1A, ths, trbl, trio, tutl, unc-13, unc79, unc80, Vav

Gene list: glutamate receptor clustering (GO:0097688)
